# GBX1 (gastrulation brain homeobox 1)

Organism: Homo sapiens
Source: ChEA3 tissue library, retina
Content: genes co-expressed with the factor in samples of this tissue

Co-expressed genes (300):
FGF19 DAMA-236L13.19 RP3-389A20.2 KLF7P1 TEKTL1 PLEKHG4B C10orf67 KLHL35 RNASE8 COL9A1 EFL1P2 SERBP1P3 MLN RP11-751K21.1 RP11-572P18.2 FRMD7 THPO BHMT CCDC182 CTD-2258A20.3 RP11-767C4.1 EFNA5 DNAJB13 KCNA10 PABPC1P5
MYO15A OR10A5 RP11-388G3.1 OR12D2 RP3-399J4.4 IGKV1OR1-1 RTP1 ONECUT3 IGLV7-43 RBM22P5 FKBP4P1 MRPL57P7 RP11-296L22.7 AC009491.2 Z84721.4 NXF2 MTND2P5 HCRT RP11-1006G14.5 CIMIP1 FABP5P5 CTC-539A10.7 CRYGEP RP11-287J9.1 RNF10P1
PAXBP1P1 CDY2A PAGE2 MAP1LC3C AMMECR1LP1 CDCA4P3 SMC1B MTCO3P29 RPS12P27 FOXI1 RPL31P47 AC073143.1 BOD1L2 RP11-85L21.5 AP000275.64 RP11-39H3.1 RP11-149P14.1 METTL8P1 CTD-2017D15.1 SPANXN1 CTD-2350C19.5 OR5AP1P PRB3 RP11-404K5.2 RFPL3
GPR31 OR11M1P RP11-23E10.4 TCP11X3P MAPK15 AC019206.1 NTRK1 MEP1B OR4C46 MTCO1P8 GLYATL1P4 TDRD10 AL353662.1 CYCSP53 SETP12 PRAMEF31P RP11-963H4.2 OR2J2 PANX3 IGHV3OR16-16 OR5D15P MTCO3P19 RP11-1223D19.1 OR2H1 RP11-332P22.2
MRPL57P6 DPPA3P2 OR11L1 OR52K2 OR5AP2 RP11-366M4.8 RP11-472G23.3 FHAD1 FADS2B RP11-548K12.6 IGHV3-36 CHIAP1 IL25 OR5BP1P GRXCR2 KCNMB2 OR8A2P FBXO39 SAXO1 ERICH4 CLPSL1 CYP4F2 TAS2R7 MTCYBP9 OR6C74
FOXP3 NANOGP6 RP11-587P21.1 OR5AK2 OR56A7P AC104306.1 PRAMEF8 PDCL3P6 OR2N1P ECEL1P2 GIMAP3P FCF1P1 CLEC4G RP3-399J4.1 OR10R2 ATP6V1B1 PAX9 RBMY1A1 MAGEA1 AL445183.1 SULT6B1 ACE3P KRTAP16-1 RP11-72M10.5 OR4X2
RP11-574E24.3 BTF3L4P4 LINC02914 OR4A17P RP11-137P24.5 TAS2R62P RPL29P25 OR1M1 RBMY1F OR10C1 RP11-564H18.1 KCTD9P5 OR4A50P OR5B21 OR5M6P KRTAP20-3 AC005255.6 EEF1DP6 CTD-2060F24.1 PRM1 AK6P2 CTD-3020H12.3 CTD-2008O4.1 OR2AP1 CDY19P
SPATA31E3P SLC17A2 OR7E8P RP4-799G3.2 IGHV3-76 KIR2DL2 RP11-593F5.1 OR7A11P ELF5 RP11-173M1.3 AC005539.2 DEFB106A REG1CP PRAMEF10 LACRT CDY12P CDY13P USP17L23 CTD-2343P13.1 RP11-960H2.2 RP5-1059H15.1 RPL23P10 C22orf42 OR56A4 FTH1P9
OR2V1 RP11-740C1.2 RP11-506B6.5 TBATA KRTAP23-1 MTND1P6 RP13-177J6.4 RP11-285M22.2 AC073465.2 VN2R9P IGHV3-38 OR11I1P WASF5P OR51A8P RP11-93B21.1 OR11H5P TOMM22P3 RP11-158D2.1 OR1S1 GS1-590J6.2 OR4K12P RP11-6B19.3 TRMT112P5 RP11-719L21.1 SCGB1D4
AC006335.10 IGHV3-79 MTHFD2P4 RP11-419M24.2 RP11-646E18.3 ABC7-481722F1.1 FRG2DP OR10D5P AC004866.3 MTCO3P20 PSMA2P2 RP11-93H10.1 VN1R68P CTA-369K23.1 RP11-638L3.2 IGLV3-17 OR7A3P RPP40P2 PABPC1P9 RP11-294O2.1 RP11-492C2.1 PRAMEF6 COX6B1P7 IGHVII-53-1 IGHVIII-67-4
PRAMEF29P RP11-556I14.3 GLYCAM1 GATA4 RP1-269O5.3 APOC4 CTD-2542C24.2 EDDM3B CDY22P CTD-3187F8.15 MTND5P17 AGGF1P9 RP11-397D21.1 SPATA31F1 GLI1 TRAV8-1 OR51L1 RP11-51L5.1 RCBTB2P1 AQP8 OR2T11 SCHIP1 KRT77 MUCL1 IGLV5-48
GAPDHP17 HCG19P RP11-217F16.1 RP11-529I21.2 PRAMEF15 LSP1P3 OR5W1P AC006548.26 OR5BD1P KRTAP13-2 RP11-415D17.1 AGXT2 RP11-444E17.6 RP11-96K14.1 RP11-93O17.1 KRT73 RP11-8J9.5 SCGB1D1 IL36RN CFAP144P1 RP11-796L2.1 SLC25A20P1 MTNR1B ATP5MC1P7 MTCO2P6
